Relations of Homo sapiens CACNA1E in curated interaction databases, through Pathway Commons

CACNA1E interacts with EFHC1 (BioGRID/HPRD) [PMID 15258581]; GNB2 (BioGRID) [PMID 9238069]; H2BC21 (IntAct/BioGRID) [PMID 30021884]; HSPA1A (HPRD) [PMID 16543726]; HSPA1B (HPRD) [PMID 16543726].